Organism: Saccharomyces cerevisiae S288C
Source: Gene Ontology annotations
Aspect: molecular function
Evidence codes: IBA biological aspect of ancestor; IC inferred by curator; IDA direct assay; IEA electronic annotation; IMP mutant phenotype; IPI physical interaction; NAS non-traceable author statement

Genes annotated directly (20):
- CDC28 (cyclin-dependent serine/threonine-protein kinase CDC28): enables, IDA PMID:22689984
- CDC73 (Cdc73p): enables, IPI with RPO21 (has input RPO21) PMID:11884586; IPI with RPO21 (has input RPO21) PMID:9032243; IBA
- CTR9 (Ctr9p): enables, IPI with RPO21 (has input RPO21) PMID:11884586; IBA
- DST1 (transcription elongation factor DST1): enables, IPI with RPO21 (has input RPO21) PMID:6985606; IPI with RPO21 (has input RPO21) PMID:8876173
- ELF1 (Elf1p): enables, IDA PMID:20818391; IBA
- ESS1 (peptidylprolyl isomerase ESS1): enables, IPI with RPO21 (has input RPO21) PMID:10531363; IPI with RPO21 (has input RPO21) PMID:10899126
- NPL3 (mRNA-binding protein NPL3): enables, IPI with RPO21 (has input RPO21) PMID:18818768
- PAF1 (Paf1p): enables, IPI with RPO21 (has input RPO21) PMID:16581788; IBA
- PCF11 (Pcf11p): enables, IDA PMID:12727883; IMP PMID:15998810; IPI with RPO21 (has input RPO21) PMID:15998810; IEA; 1 more
- PDP3 (Pdp3p): enables, IDA (part of positive regulation of transcription elongation by RNA polymerase II) PMID:35273076
- RTT103 (Rtt103p): enables, IBA
- SPN1 (transcription factor SPN1): enables, IPI with RPO21 (has input RPO21) PMID:12556496; IPI with RPB2 (has input RPB2) PMID:12556496; IPI with RPO21 (has input RPO21) PMID:18086892
- SPT4 (transcription elongation factor SPT4): enables, IDA PMID:26945063; IBA
- SPT5 (transcription elongation factor SPT5): enables, IDA PMID:26945063; IPI with RPO21 (has input RPO21) PMID:9450930
- SUA7 (transcription factor SUA7): enables, IDA PMID:7935466; IPI with RPO21 (has input RPO21) PMID:7935466
- TFA1 (transcription factor TFIIE subunit TFA1): contributes to, IDA PMID:8702741 | enables, IPI with RPB9 (has input RPB9) PMID:11779853
- TFA2 (transcription factor TFIIE subunit TFA2): contributes to, IDA PMID:8702741
- TFB3 (TFIIH/NER complex subunit TFB3): contributes to, IC PMID:19818408
- TFB5 (TFIIH complex subunit TFB5): contributes to, IC PMID:19818408
- TFG2 (transcription factor IIF subunit TFG2): enables, IDA PMID:14749386

Complexes and other annotated entities (1):
- PAF1 complex: enables, NAS PMID:12876294

Further genes annotated to more specific terms (13):
- ADR1 (DNA-binding transcription factor ADR1)
- BDF1 (chromatin-binding protein BDF1)
- BDF2 (Bdf2p)
- GAL11 (Gal11p)
- GCN4 (amino acid starvation-responsive transcription factor GCN4)
- LEO1 (Paf1-complex subunit LEO1)
- MED11 (Med11p)
- RAP1 (DNA-binding transcription factor RAP1)
- RGR1 (Rgr1p)
- RTF1 (RNA polymerase-associated protein)
- SPT15 (TATA-binding protein)
- SRB2 (Srb2p)
- TFG1 (transcription factor IIF subunit TFG1)

GO term: RNA polymerase II complex binding
Binding to an RNA polymerase II core enzyme, a multisubunit eukaryotic nuclear RNA polymerase typically composed of twelve subunits.
Identifier: GO:0000993
Synonyms: RNA polymerase II core binding; RNAP II core binding
Parent terms: is a RNA polymerase core enzyme binding
Child terms with annotated genes: RNA polymerase II general transcription initiation factor binding (13); RNA polymerase II C-terminal domain binding (6)
